Organism: Danio rerio
Source: Gene Ontology annotations
Aspect: molecular function
Evidence codes: IEA electronic annotation; ISS sequence or structural similarity

Genes annotated directly (4):
- prkcbp1l (protein kinase C binding protein 1, like): enables, IEA
- tdrd3 (tudor domain containing 3): enables, ISS
- zmynd11 (zinc finger, MYND-type containing 11): enables, IEA
- zmynd8 (zinc finger, MYND-type containing 8): enables, IEA

Further genes annotated to more specific terms (13):
cdyl, hdgfl2, kdm6bb, lrwd1, phf2, phf8, rag2, setdb1a, setdb1b, spina, suv39h1a, uhrf1, zgc:152774

GO term: histone H3 reader activity
A histone reader that specifically binds either to an unmodified histone H3 or a form modified by a post-translational modification on a specific residue. The most common PTMs on histones are methylation, acetylation and phosphorylation.
Identifier: GO:0140006
Parent terms: is a histone reader activity
Child terms with annotated genes: histone H3K27me3 reader activity (4); histone H3K9me2/3 reader activity (5); histone H3K4me3 reader activity (5); histone H3K14ac reader activity (2); histone H3K14ub reader activity (1)
